Organism: Homo sapiens
Source: Enrichr library BioPlex 2017
Set type: proteins that physically interact with the named protein or belong to its complex
Resource: http://bioplex.hms.harvard.edu/

Genes (32):
GPR156, HSPB8, GTSE1, IL17RA, TRAFD1, TRAK2, LZTS2, MIER2, CD2BP2, TMOD4, PDYN, POLR3E, TRIM44, SDF4, NR4A1, DCAF8, TCL1B, KHDRBS2, TINAG, PPP6R2, NEMP1, CNTN5, FAM9A, CDH5, SAMTOR,
DUSP19, GPBP1L1, SART3, SDHB, ASAP3, PTPN14, KCTD17

Gene list: ACAD11
